centrosome duplication (GO:0051298)
Homo sapiens, miEAA, GO Annotations indirect mature

microRNAs (257):
hsa-miR-1-3p, hsa-miR-100-5p, hsa-miR-103a-3p, hsa-miR-106b-5p, hsa-miR-10b-5p, hsa-miR-122-5p, hsa-miR-1229-3p, hsa-miR-124-3p, hsa-miR-1245a, hsa-miR-1247-3p, hsa-miR-1273h-5p, hsa-miR-1277-5p, hsa-miR-128-3p, hsa-miR-129-2-3p, hsa-miR-129-5p, hsa-miR-1296-5p, hsa-miR-130b-3p, hsa-miR-1324, hsa-miR-135a-5p, hsa-miR-138-5p, hsa-miR-139-5p, hsa-miR-142-3p, hsa-miR-144-3p, hsa-miR-144-5p, hsa-miR-146a-5p,
hsa-miR-148b-3p, hsa-miR-149-3p, hsa-miR-150-5p, hsa-miR-151a-3p, hsa-miR-1538, hsa-miR-155-5p, hsa-miR-15b-5p, hsa-miR-16-5p, hsa-miR-17-5p, hsa-miR-181b-5p, hsa-miR-1827, hsa-miR-186-3p, hsa-miR-186-5p, hsa-miR-18a-3p, hsa-miR-18a-5p, hsa-miR-190a-3p, hsa-miR-192-5p, hsa-miR-193b-3p, hsa-miR-197-3p, hsa-miR-200b-3p, hsa-miR-200c-3p, hsa-miR-203a-3p, hsa-miR-204-5p, hsa-miR-20a-5p, hsa-miR-20b-5p,
hsa-miR-21-5p, hsa-miR-211-3p, hsa-miR-211-5p, hsa-miR-2115-3p, hsa-miR-2116-3p, hsa-miR-212-5p, hsa-miR-215-5p, hsa-miR-221-3p, hsa-miR-222-3p, hsa-miR-223-3p, hsa-miR-223-5p, hsa-miR-23b-3p, hsa-miR-24-3p, hsa-miR-25-3p, hsa-miR-2681-5p, hsa-miR-26a-5p, hsa-miR-26b-5p, hsa-miR-2909, hsa-miR-296-3p, hsa-miR-297, hsa-miR-29a-3p, hsa-miR-302a-3p, hsa-miR-302b-3p, hsa-miR-302d-3p, hsa-miR-30a-5p,
hsa-miR-30b-3p, hsa-miR-30b-5p, hsa-miR-30c-1-3p, hsa-miR-30c-2-3p, hsa-miR-30c-5p, hsa-miR-30d-5p, hsa-miR-30e-5p, hsa-miR-3125, hsa-miR-3150b-3p, hsa-miR-3157-5p, hsa-miR-3158-3p, hsa-miR-3178, hsa-miR-3184-5p, hsa-miR-3189-3p, hsa-miR-3194-3p, hsa-miR-3196, hsa-miR-32-3p, hsa-miR-339-5p, hsa-miR-345-3p, hsa-miR-34a-5p, hsa-miR-34b-3p, hsa-miR-361-5p, hsa-miR-362-5p, hsa-miR-3667-3p, hsa-miR-3672,
hsa-miR-3679-3p, hsa-miR-3689a-3p, hsa-miR-3689b-3p, hsa-miR-3689c, hsa-miR-372-3p, hsa-miR-376a-3p, hsa-miR-378a-3p, hsa-miR-379-3p, hsa-miR-380-3p, hsa-miR-383-3p, hsa-miR-3916, hsa-miR-3924, hsa-miR-3929, hsa-miR-3938, hsa-miR-411-3p, hsa-miR-423-3p, hsa-miR-423-5p, hsa-miR-4257, hsa-miR-4266, hsa-miR-4270, hsa-miR-4284, hsa-miR-4290, hsa-miR-4307, hsa-miR-431-5p, hsa-miR-4441,
hsa-miR-4446-3p, hsa-miR-4455, hsa-miR-4476, hsa-miR-4478, hsa-miR-4486, hsa-miR-4492, hsa-miR-4495, hsa-miR-4498, hsa-miR-4505, hsa-miR-450b-3p, hsa-miR-4524a-3p, hsa-miR-4524b-3p, hsa-miR-454-5p, hsa-miR-4632-3p, hsa-miR-4649-3p, hsa-miR-4691-3p, hsa-miR-4695-5p, hsa-miR-4705, hsa-miR-4711-3p, hsa-miR-4713-5p, hsa-miR-4728-5p, hsa-miR-4731-5p, hsa-miR-4745-3p, hsa-miR-4755-5p, hsa-miR-4772-5p,
hsa-miR-4775, hsa-miR-4779, hsa-miR-4781-3p, hsa-miR-4784, hsa-miR-4789-5p, hsa-miR-484, hsa-miR-485-5p, hsa-miR-5001-5p, hsa-miR-5006-3p, hsa-miR-5007-3p, hsa-miR-500a-5p, hsa-miR-500b-5p, hsa-miR-5011-5p, hsa-miR-5088-5p, hsa-miR-511-3p, hsa-miR-515-5p, hsa-miR-5186, hsa-miR-519d-3p, hsa-miR-519d-5p, hsa-miR-519e-5p, hsa-miR-524-5p, hsa-miR-526b-5p, hsa-miR-532-3p, hsa-miR-551b-5p, hsa-miR-5580-3p,
hsa-miR-5582-5p, hsa-miR-5584-3p, hsa-miR-5591-3p, hsa-miR-567, hsa-miR-568, hsa-miR-5691, hsa-miR-5693, hsa-miR-5695, hsa-miR-574-5p, hsa-miR-578, hsa-miR-5787, hsa-miR-605-5p, hsa-miR-6077, hsa-miR-6079, hsa-miR-615-3p, hsa-miR-622, hsa-miR-623, hsa-miR-625-3p, hsa-miR-638, hsa-miR-651-5p, hsa-miR-652-3p, hsa-miR-660-5p, hsa-miR-665, hsa-miR-6733-3p, hsa-miR-6734-3p,
hsa-miR-6753-5p, hsa-miR-6754-5p, hsa-miR-6757-3p, hsa-miR-6779-3p, hsa-miR-6779-5p, hsa-miR-6780a-5p, hsa-miR-6785-5p, hsa-miR-6788-5p, hsa-miR-6799-5p, hsa-miR-6800-5p, hsa-miR-6802-5p, hsa-miR-6804-5p, hsa-miR-6805-3p, hsa-miR-6808-5p, hsa-miR-6825-5p, hsa-miR-6828-5p, hsa-miR-6832-3p, hsa-miR-6847-5p, hsa-miR-6849-3p, hsa-miR-6856-3p, hsa-miR-6859-5p, hsa-miR-6864-3p, hsa-miR-6867-5p, hsa-miR-6872-3p, hsa-miR-6875-3p,
hsa-miR-6876-5p, hsa-miR-6883-5p, hsa-miR-6884-5p, hsa-miR-6893-5p, hsa-miR-6894-5p, hsa-miR-7-5p, hsa-miR-7106-5p, hsa-miR-7154-3p, hsa-miR-7160-5p, hsa-miR-744-5p, hsa-miR-762, hsa-miR-765, hsa-miR-766-5p, hsa-miR-769-3p, hsa-miR-769-5p, hsa-miR-7976, hsa-miR-7977, hsa-miR-8055, hsa-miR-8065, hsa-miR-8071, hsa-miR-877-3p, hsa-miR-877-5p, hsa-miR-885-5p, hsa-miR-887-5p, hsa-miR-892b,
hsa-miR-9-5p, hsa-miR-92b-3p, hsa-miR-92b-5p, hsa-miR-93-5p, hsa-miR-940, hsa-miR-9500, hsa-miR-99a-5p
